TISSUES Curated Tissue Protein Expression Evidence Scores
Organism: Homo sapiens
Source: Harmonizome
protein tissue expression evidence scores by manual literature curation

## follicular fluid
Follicular fluid is a liquid which fills the follicular antrum and surrounds the ovum in an ovarian follicle. This fluid is rich in hyaluronic acid. (BRENDA Tissue and Enzyme Source Ontology, BTO_0004383)
Genes: APOH

## mast cell
A large cell that occurs especially in connective tissue and has basophilic granules containing substances (as histamine and heparin) which mediate allergic reactions. (BRENDA Tissue and Enzyme Source Ontology, BTO_0000830)
Genes: ARHGAP18, CADM1, CPA3, FCER1A

## tracheobronchial epithelium
Epithelium pertaining to the trachea and bronchi. (BRENDA Tissue and Enzyme Source Ontology, BTO_0002925)
Genes: BPIFA1, DHRS9, DNAH7, MUC5B

## parotid gland
Either of a pair of large serous salivary glands situated below and in front of the ear. (BRENDA Tissue and Enzyme Source Ontology, BTO_0001004)
Genes: BPIFA2, CST5, HTN1, HTN3, SLPI, SPRR3

## hepatic stellate cell
Hepatic stellate cells are pericytes found in the perisinusoidal space (a small area between the sinusoids and hepatocytes) of the liver. The stellate cell is the major cell type involved in liver fibrosis, which is the formation of scar tissue in response to liver damage. (BRENDA Tissue and Enzyme Source Ontology, BTO_0002741)
Genes: KLF6

## oxyntic cell
Cells of the gastric glands which secrete hydrochloric acid and intrinsic factor. (BRENDA Tissue and Enzyme Source Ontology, BTO_0001780)
Genes: AKAP9

## embryonic fibroblast cell line
Genes: SFRP1

## plant
Any of a kingdom (Plantae) of living things typically lacking locomotive movement or obvious nervous or sensory organs and possessing cellulose cell walls. (BRENDA Tissue and Enzyme Source Ontology, BTO_0001481)
Genes: MYLK3, NOS2, OBSCN, SLC16A12

## ovary cancer cell line
Genes: CD47, RAMAC, HLA-E, TP53, TSHR

## breast epithelium
Genes: KIAA1217, RBCK1, S100A2

## decidua
1: The part of the mucous membrane lining the uterus that in higher placental mammals undergoes special modifications in preparation for and during pregnancy and is cast off at parturition. 2: The part of the mucous membrane of the uterus cast off in the process of menstruation. (BRENDA Tissue and Enzyme Source Ontology, BTO_0001360)
Genes: IGFBP1, PAEP

## cochlea
A division of the bony labyrinth of the inner ear of higher vertebrates that is usually coiled like a snail shell and is the seat of the hearing organ. (BRENDA Tissue and Enzyme Source Ontology, BTO_0000267)
Genes: COCH, GSDME, KCTD12, OTOR, SLC26A5

## hepatocyte
The major cell type of the liver. They are arranged in folded sheets facing blood-filled spaces called sinusoids. Hepatocytes are responsible for the synthesis, degradation, and storage of a wide range of substances. They are the site of synthesis of all the plasma proteins, except for antibody, and are the site of storage of glycogen. (BRENDA Tissue and Enzyme Source Ontology, BTO_0000575)
Genes: CHD1L, COL4A2, CYP2A6, FTH1

## lung epithelium
Genes: AKAP14, ATG9A, DEFB103A, DEFB103B, WWC2

## coelom
The cavity within the body of all animals higher than the coelenterates and certain primitive worms, formed by the splitting of the embryonic mesoderm into two layers. In mammals it forms the peritoneal, pleural, and pericardial cavities. (BRENDA Tissue and Enzyme Source Ontology, BTO_0001707)
Genes: FADS2, KRT7

## seed
A matured ovule containing an embryo and food supply and covered by a seed coat. (BRENDA Tissue and Enzyme Source Ontology, BTO_0001226)
Genes: MYLK3, NOS2, OBSCN, SLC16A12

## thyroid epithelial cell
An epithelial cell lining the thyroid follicle. (BRENDA Tissue and Enzyme Source Ontology, BTO_0003736)
Genes: EIF4E2

## sympathetic chain
Either of the pair of ganglionated longitudinal cords of the sympathetic nervous system of which one is situated on each side of the spinal column. (BRENDA Tissue and Enzyme Source Ontology, BTO_0001834)
Genes: DVL1

## mammary epithelium
The human breast epithelium is a branching ductal system composed of an inner layer of polarized luminal epithelial cells and an outer layer of myoepithelial cells that terminate in distally located terminal duct lobular units (TDLUs). (BRENDA Tissue and Enzyme Source Ontology, BTO_0001430)
Genes: KIAA1217, RBCK1, S100A2

## hindlimb
Either of two extremities of four-footed non-primate land animals. It usually consists of a femur, tibia and fibula, tarsals, metatarsals, and toes. (BRENDA Tissue and Enzyme Source Ontology, BTO_0002345)
Genes: GDF10, KRT9

## odontoclast
A large multinuclear cell associated with the absorption and removal of bone. It is cytomorphologically the same as an osteoclast and is involved in cementum resorption. (BRENDA Tissue and Enzyme Source Ontology, BTO_0002516)
Genes: CEMP1

## stem
The main trunk of a plant; specifically: a primary plant axis that develops buds and shoots instead of roots. (BRENDA Tissue and Enzyme Source Ontology, BTO_0001300)
Genes: MYLK3, NOS2, OBSCN, SLC16A12

## arterial smooth muscle
Genes: DENND1A, PDZD11, PHF10, SLC14A1, TCTN1

## lung fibroblast cell line
Genes: CAD, SERPINF1, SFRP1

## oral epithelium
The epithelial covering of the oral mucosa. Composed of stratified squamous epithelium of varying thickness and varying degrees of keratinization. (BRENDA Tissue and Enzyme Source Ontology, BTO_0001775)
Genes: CXCL14

## oocyte
The immature reproductive cell prior to fertilization; it is derived from an oogonium, and is called a primary oocyte prior to completion of the first maturation division, and a secondary oocyte between the first and second maturation division. (BRENDA Tissue and Enzyme Source Ontology, BTO_0000964)
Genes: HOXD1, UBE2D2, UBE2I

## neural plate
The thickened dorsal plate of ectoderm that differentiates into the neural tube and neural crest; Ectoderm on the dorsal surface of the early vertebrate embryo that gives rise to the cells (neurons and glia) of the nervous system. (BRENDA Tissue and Enzyme Source Ontology, BTO_0001765)
Genes: KCNMA1, MSX1

## myelocyte
A bone-marrow cell: especially: a motile cell with cytoplasmic granules that gives rise to the blood granulocytes and occurs abnormally in the circulating blood (as in myelogenous leukemia). (BRENDA Tissue and Enzyme Source Ontology, BTO_0000734)
Genes: RNASE3

## oligodendrocyte
One of the cells comprising the oligodendroglia. (BRENDA Tissue and Enzyme Source Ontology, BTO_0000962)
Genes: HAUS7, NEU4, PGBD5, SAP30L, SEZ6

## nasopharynx epithelium
The nasopharynx is lined by stratified squamous epithelium and respiratory type epithelium. (BRENDA Tissue and Enzyme Source Ontology, BTO_0004480)
Genes: CFAP45, FBXO30

